# hsa-miR-497

Organism: Homo sapiens
Source: Harmonizome dataset TargetScan Predicted Nonconserved microRNA Targets
Set type: microRNA
Association: target gene-microRNA associations predicted using nonconserved miRNA seed sequences
Measurement: association by computational motif search

microRNA 497. microRNAs (miRNAs) are short (20-24 nt) non-coding RNAs that are involved in post-transcriptional regulation of gene expression in multicellular organisms by affecting both the stability and translation of mRNAs. miRNAs are transcribed by RNA polymerase II as part of capped and polyadenylated primary transcripts (pri-miRNAs) that can be either protein-coding or non-coding. The primary transcript is cleaved by the Drosha ribonuclease III enzyme to produce an approximately 70-nt stem-loop precursor miRNA (pre-miRNA), which is further cleaved by the cytoplasmic Dicer ribonuclease to generate the mature miRNA and antisense miRNA star (miRNA*) products. The mature miRNA is incorporated into a RNA-induced silencing complex (RISC), which recognizes target mRNAs through imperfect base pairing with the miRNA and most commonly results in translational inhibition or destabilization of the target mRNA. The RefSeq represents the predicted microRNA stem-loop. [provided by RefSeq, Sep 2009] (NCBI Entrez Gene Database, 574456)

Genes (340):
GNAT1 ARMH4 ERCC6 EOLA2 EXT2 ZC3H13 CCDC83 CDHR1 SLC30A8 TSEN2 OOEP ANXA11 THRB DPH5 NSMCE3 ZC3H12C TMPRSS15 TCIM RFK CA8 IFT74 EFCAB5 SNRPB2 BCAP29 LAMP3
ELAC1 ADA2 EOLA1 GRPR ADAMTS3 POF1B OSCAR ZSCAN31 CMTM4 ATP4B IPO7 CRIPTO LHX3 PEX12 SLC11A2 CWC15 AREL1 RAB3B LOC100130451 ECHDC1 GSG1 HAUS3 PPT1 PSAT1 CYP2S1
DEPDC5 DNAJB4 IL20 AP1S2 CD47 GPR171 XDH FCRL2 ANKRD46 HTR2A NMD3 ZNF548 ZKSCAN8 PLS1 LINC03042 ABCB5 RCL1 DDI1 LDLRAD2 SEC14L4 MPDZ NRN1 ZNF705D ZNF705A BTBD9
NSMF CIDEB UTP25 IGSF23 MRS2 SLC45A2 C15orf40 TREM1 CAAP1 RAB3IP CACNA1E PHF20L1 ATP5MC3 LRCH1 GALC PDLIM5 BTN1A1 AP5S1 UBE2K LRIF1 POU4F2 PIK3IP1 ZFP91 CCDC179 COMT
ODF2L ABI3 AP2B1 CUL3 DRD1 NOB1 FRMPD1 TLR1 SLC38A9 GSTT2B CCDC18 UBE2Q1 RETREG2 SNIP1 LAMTOR4 GSTT2 CNTN3 DVL1 FGF2 TPM2 EIF1AX TPD52L3 CREG1 RDH13 ABCA5
C11orf24 SERPINB13 WDR20 TUBB SLC13A1 LYNX1 TGIF2LY NIM1K SELENOS TM6SF1 LCP1 CFAP92 BZW1 GLUD2 ALKBH3 RNF10 PIGB SMIM3 SDHAF4 ZNF264 GCC1 PLPP6 RGS5 AADAT TIPE3
TFAP2A ST7L TRIM59 MFN2 NF2 UNC80 MFAP5 SRGAP2 TMEM138 LY9 KCNH4 CNPY1 CA2 SHOC2 ADAMTS6 ZIC1 USP6NL KCNG3 PSMC2 ITK MKX PPIL1 SPDYE3 SAV1 LCN10
B3GNT2 MLYCD TBCEL MYO5B SCAMP4 KRTAP4-6 BCAS1 ALDH1A3 PXMP4 SRPX NAALADL2 SLC24A2 SSU72 PPP2R1B TMC8 OTUD5 GOT2 FHL2 EXOSC1 RGPD5 PAGR1 UBR1 ARHGAP12 LRRTM2 UVSSA
TNIP2 RBSN DZIP1 NEDD9 OAS2 KCNJ11 ZNF267 RABL3 FECH PCMT1 HERC6 ELP1 CXCR5 CLCN3 CD48 RGPD4 KCNU1 LRRC7 KCNG4 PARP14 RGPD6 NCMAP MYO5C TBCCD1 DEPTOR
RAB40AL TM4SF1 BRWD1 LATS1 COX15 SLC13A3 AASDHPPT ZDHHC16 DOCK4 CACNA2D4 DEF8 PSMA5 SLC25A12 PLSCR4 PILRB MBP SLC3A1 TPM3 TPRG1 IL36B NFAT5 UMOD RGPD8 USP9X SNRPC
FBXO22 CHUK ACSS2 WDR33 WIF1 RACGAP1 HSPA1B NRBP1 ZDHHC23 HPSE2 CBR3 HEXA RIC8B BRS3 HAUS2 DPH6 PARP12 FASN PRKD3 INTS6 KRT20 IMMP2L EZH1 TRIM14 THAP6
DISC1 RABGAP1 POU2AF2 PIK3R3 MYL1 EIF2S2 SLC38A4 CCR9 CMTM3 TAF5 YARS2 BMX CCDC6 GLRX ODAD4 PTPN4 STAG3L4 FNIP1 SAYSD1 KRTAP9-3 KRTAP9-4 CDC14A FSTL4 SERPINA10 PDE3B
SNRPA1 GHSR SCCPDH DRAM1 PPARA MTCL3 ACSBG2 KIAA0408 CD274 IFRD1 IARS1 SCN1A ATF6 SPEG MTMR8 FAM89A ZNF497 CD3E KCNIP1 SMIM21 PPP1R2 CYB561D1 CEACAM6 SYT2 LVRN
KRTAP9-2 DPH3 ANO3 SMPD1 G6PD KRTAP9-8 ORC4 IL10RB DYNC1I1 CLOCK CPNE1 RUNDC3B OIP5 VTI1B VIT

Link: http://www.targetscan.org/cgi-bin/targetscan/vert_70/targetscan.cgi?mirg=hsa-miR-497
